decreased chondrocyte proliferation
Rattus norvegicus, Rat Genome Database, Mammalian Phenotype annotations

decreased amount of multiplication or reproduction of chondrocytes by cell division, resulting in the reduction of their population

Identifier: MP:0014101
Synonyms: decreased cartilage cell proliferation; decreased chondrocyte cell proliferation
Parent terms: is a decreased cell proliferation; is a abnormal chondrocyte proliferation

Genes whose perturbation gives this phenotype (1):
- Golgb1 (golgin B1): PMID:21851869
